GO term: protein modification by small protein conjugation
Species: Danio rerio
Database: Gene Ontology annotations
Description: A protein modification process in which one or more groups of a small protein, such as ubiquitin or a ubiquitin-like protein, are covalently attached to a target protein.
Identifier: GO:0032446
Parent terms: is a protein modification by small protein conjugation or removal
Child terms with annotated genes: protein ubiquitination (280); protein sumoylation (14); protein urmylation (4); protein neddylation (5); protein ufmylation (4)
Aspect: biological process
Further genes annotated only to more specific terms: 306
Evidence codes: IEA electronic annotation

Genes annotated directly (1):
- uba6 (ubiquitin like modifier activating enzyme 6): involved in, IEA
